PD227133
Homo sapiens, Probes & Drugs

Targets (5):
- RAD51 (RAD51 recombinase): biochemical pActivity 5.65
- DNAB: biochemical pActivity 4.65
- MAPT (microtubule associated protein tau): biochemical pActivity 4.5
- AMPC: biochemical pActivity 6.2
- KMT2A (lysine methyltransferase 2A): biochemical pActivity 4.05
